Compound: WAY-620472
Species: Homo sapiens
Database: Probes & Drugs

Targets (6):
- MAPT (microtubule associated protein tau): biochemical pActivity 4.5
- ALDH1A1 (aldehyde dehydrogenase 1 family member A1): biochemical pActivity 4.4
- RCE1 (Ras converting CAAX endopeptidase 1): biochemical pActivity 5.41
- HPGD (15-hydroxyprostaglandin dehydrogenase): biochemical pActivity 4.55
- MAPK1 (mitogen-activated protein kinase 1): biochemical pActivity 4.5
- LEF: biochemical pActivity 4.6
